GO term: membrane raft
Species: Aspergillus nidulans FGSC A4
Database: Gene Ontology annotations
Description: Any of the small (10-200 nm), heterogeneous, highly dynamic, sterol- and sphingolipid-enriched membrane domains that compartmentalize cellular processes. Small rafts can sometimes be stabilized to form larger platforms through protein-protein and protein-lipid interactions.
Identifier: GO:0045121
Synonyms: lipid raft
Parent terms: is a membrane microdomain
Child terms with annotated genes: plasma membrane raft (1)
Aspect: cellular component
Evidence codes: IEA electronic annotation

Genes annotated directly: located in, IEA (5):
ANIA_00110, ANIA_01762, ANIA_07250, ANIA_11244, vac8

Further genes annotated to more specific terms (1):
- ANIA_04615 (protein surG)
